Organism: Homo sapiens
Source: Harmonizome dataset DrugBank Drug Targets
Set type: drug
Association: protein-drug associations by manual literature curation
Measurement: association by literature curation

Genes (10):
SLC22A1, OPRD1, CYP3A7, OPRM1, CYP3A4, CYP2D6, UGT2B7, OPRK1, UGT2B4, CYP3A5

Set: Codeine
A morphinane alkaloid found in the opium poppy, Papaver somniferum var. album; has analgesic, anti-tussive and anti-diarrhoeal properties. (Chemical Entities of Biological Interest Ontology, CHEBI_16714)
Link: http://www.drugbank.ca/drugs/DB00318
